Mast cell, Lung, Non-Small Cell Lung Cancer
Homo sapiens, CellMarker 2.0

Cell Ontology: CL:0000097
Papers: A single-cell and single-nucleus RNA-Seq toolbox for fresh and frozen human tumors. Nature medicine 2020 (PMID 32405060)
Tissue: Lung
Condition: Non-Small Cell Lung Cancer

Marker genes (5):
- TPSB2 (tryptase beta 2): experiment (PMID 32405060)
- KIT (KIT proto-oncogene, receptor tyrosine kinase): experiment (PMID 32405060)
- FCER1G (Fc epsilon receptor Ig): experiment (PMID 32405060)
- TPSAB1 (tryptase alpha/beta 1): experiment (PMID 32405060)
- CPA3 (carboxypeptidase A3): experiment (PMID 32405060)
